GO0048546 digestive tract morphogenesis
Mus musculus, miEAA, miRWalk GO mature

microRNAs (22):
mmu-let-7b-5p, mmu-miR-124-3p, mmu-miR-149-5p, mmu-miR-15a-5p, mmu-miR-16-5p, mmu-miR-17-5p, mmu-miR-181a-1-3p, mmu-miR-181a-5p, mmu-miR-195a-5p, mmu-miR-210-3p, mmu-miR-223-3p, mmu-miR-30a-5p, mmu-miR-30e-5p, mmu-miR-340-5p, mmu-miR-34a-5p, mmu-miR-34c-5p, mmu-miR-425-5p, mmu-miR-449a-5p, mmu-miR-497a-5p, mmu-miR-503-5p, mmu-miR-7b-5p, mmu-miR-9-5p
